Organism: Homo sapiens
Source: miEAA, GO Annotations indirect mature

microRNAs (154):
hsa-let-7a-5p, hsa-let-7b-5p, hsa-let-7c-5p, hsa-let-7d-5p, hsa-let-7e-5p, hsa-let-7f-5p, hsa-let-7g-5p, hsa-let-7i-5p, hsa-miR-1-3p, hsa-miR-106a-5p, hsa-miR-106b-5p, hsa-miR-122-5p, hsa-miR-1224-3p, hsa-miR-124-3p, hsa-miR-1266-3p, hsa-miR-1277-5p, hsa-miR-1285-5p, hsa-miR-1304-3p, hsa-miR-130a-3p, hsa-miR-130b-3p, hsa-miR-143-3p, hsa-miR-146b-3p, hsa-miR-150-5p, hsa-miR-17-5p, hsa-miR-184,
hsa-miR-186-3p, hsa-miR-1909-3p, hsa-miR-190a-3p, hsa-miR-205-3p, hsa-miR-20a-5p, hsa-miR-20b-5p, hsa-miR-212-5p, hsa-miR-223-5p, hsa-miR-26b-5p, hsa-miR-29b-3p, hsa-miR-301a-3p, hsa-miR-301b-3p, hsa-miR-302a-3p, hsa-miR-302b-3p, hsa-miR-302c-3p, hsa-miR-302d-3p, hsa-miR-302e, hsa-miR-3122, hsa-miR-3125, hsa-miR-3135b, hsa-miR-3153, hsa-miR-3179, hsa-miR-3202, hsa-miR-329-3p, hsa-miR-362-3p,
hsa-miR-363-5p, hsa-miR-3652, hsa-miR-3666, hsa-miR-367-5p, hsa-miR-3689d, hsa-miR-3691-3p, hsa-miR-372-3p, hsa-miR-373-3p, hsa-miR-3916, hsa-miR-3927-3p, hsa-miR-3941, hsa-miR-410-3p, hsa-miR-4257, hsa-miR-4295, hsa-miR-4297, hsa-miR-4423-5p, hsa-miR-4430, hsa-miR-4436a, hsa-miR-4451, hsa-miR-4458, hsa-miR-4495, hsa-miR-4500, hsa-miR-4533, hsa-miR-454-3p, hsa-miR-4640-5p,
hsa-miR-466, hsa-miR-4672, hsa-miR-4716-3p, hsa-miR-4726-5p, hsa-miR-4731-5p, hsa-miR-4747-5p, hsa-miR-4757-5p, hsa-miR-4763-5p, hsa-miR-4768-5p, hsa-miR-4770, hsa-miR-483-3p, hsa-miR-488-3p, hsa-miR-5000-3p, hsa-miR-5008-5p, hsa-miR-5011-5p, hsa-miR-504-3p, hsa-miR-5089-5p, hsa-miR-511-3p, hsa-miR-512-3p, hsa-miR-5196-5p, hsa-miR-519a-3p, hsa-miR-519b-3p, hsa-miR-519c-3p, hsa-miR-519d-3p, hsa-miR-520a-3p,
hsa-miR-520b-3p, hsa-miR-520c-3p, hsa-miR-520d-3p, hsa-miR-520e-3p, hsa-miR-520g-3p, hsa-miR-520h, hsa-miR-526b-3p, hsa-miR-5581-5p, hsa-miR-5589-5p, hsa-miR-5681a, hsa-miR-5699-5p, hsa-miR-603, hsa-miR-6079, hsa-miR-6088, hsa-miR-6132, hsa-miR-619-5p, hsa-miR-625-5p, hsa-miR-640, hsa-miR-6501-5p, hsa-miR-6506-5p, hsa-miR-6514-3p, hsa-miR-6722-3p, hsa-miR-6730-5p, hsa-miR-6733-5p, hsa-miR-6739-5p,
hsa-miR-6744-3p, hsa-miR-6745, hsa-miR-6747-3p, hsa-miR-6758-5p, hsa-miR-6778-3p, hsa-miR-6790-3p, hsa-miR-6794-5p, hsa-miR-6813-3p, hsa-miR-6821-3p, hsa-miR-6831-5p, hsa-miR-6832-5p, hsa-miR-6833-3p, hsa-miR-6836-5p, hsa-miR-6847-5p, hsa-miR-6851-5p, hsa-miR-6856-5p, hsa-miR-6859-5p, hsa-miR-6873-3p, hsa-miR-6878-3p, hsa-miR-6880-5p, hsa-miR-6894-3p, hsa-miR-6895-5p, hsa-miR-744-3p, hsa-miR-7847-3p, hsa-miR-8485,
hsa-miR-874-5p, hsa-miR-93-5p, hsa-miR-942-5p, hsa-miR-98-5p

microRNA set: positive regulation of glomerular filtration (GO:0003104)
